sulfiredoxin activity
Homo sapiens, Gene Ontology annotations

Catalysis of the reaction: peroxiredoxin-(S-hydroxy-S-oxocysteine) + ATP + 2 R-SH = peroxiredoxin-(S-hydroxycysteine) + ADP + phosphate + R-S-S-R.

Identifier: GO:0032542
Synonyms: peroxiredoxin-(S-hydroxy-S-oxocysteine) reductase activity; sulphiredoxin activity
Parent terms: is a antioxidant activity; is a oxidoreductase activity, acting on a sulfur group of donors
Aspect: molecular function
Evidence codes: EXP inferred from experiment; IBA biological aspect of ancestor; IDA direct assay; IEA electronic annotation; TAS traceable author statement

Genes annotated directly (2):
- SRXN1 (sulfiredoxin 1): enables, EXP PMID:15448164; EXP PMID:15590625; TAS; IEA; 1 more
- SESN2 (sestrin 2): enables, IDA PMID:15105503

Shown not to apply (1):
- SESN2 : enables, IDA PMID:19113821
